Organism: Drosophila melanogaster
Source: Alliance of Genome Resources disease annotations
Evidence codes: IEA electronic annotation

Associated genes (1):
- Rift (Riboflavin transporter): implicated via orthology, IEA based on SLC52A2 (Hsa)

Disease: Brown-Vialetto-Van Laere syndrome 2
A Brown-Vialetto-Van Laere syndrome that is characterized by early childhood onset of sensorineural deafness, bulbar dysfunction, and severe diffuse muscle weakness and wasting of the upper and lower limbs and axial muscles, resulting in respiratory insufficiency and that has material basis in homozygous or compound heterozygous mutation in the SLC52A2 gene on chromosome 8q24.
Identifier: DOID:0080786
Synonyms: BVVLS2; riboflavin transporter deficiency, type 2; RTD2; SCABD2; spinocerebellar ataxia with blindness and deafness 2
Parent terms: is a Brown-Vialetto-Van Laere syndrome; is a autosomal recessive disease
